ano1
Homo sapiens, Harmonizome dataset GeneRIF Biological Term Annotations

anoctamin 1, calcium activated chloride channel.  (NCBI Entrez Gene Database, 55107)

Set type: biological term
Association: gene-biological term associations from literature-supported statements describing functions of genes
Measurement: association by literature curation

Genes (7):
- CALM1 (calmodulin 1)
- EZR (ezrin)
- RDX (radixin)
- ANO1 (anoctamin 1)
- KIT (KIT proto-oncogene, receptor tyrosine kinase)
- TRPV4 (transient receptor potential cation channel subfamily V member 4)
- MSN (moesin)
